Relations of Homo sapiens NRG2 in MSigDB transcription factor motif sets, through Pathway Commons

NRG2 has its expression controlled by AR; E2F1; FOXM1; GCM1; HNF4A; LMO2; MAF; MEIS1; NKX2-1; PAX4; PPARA; REPIN1; SP1; TCF3; TEAD1; ZBTB14; ZNF384.